Disease: phosphohydroxylysinuria
Species: Homo sapiens
Database: GenCC gene-disease validity submissions
Identifier: MONDO:0014008

Genes (1):
- PHYKPL (5-phosphohydroxy-L-lysine phospho-lyase): limited (autosomal recessive, ClinGen) PMID:22241472 PMID:23242558; limited (autosomal recessive, PanelApp Australia) PMID:23242558
